GW809897X
Homo sapiens, DSigDB

Evidence: kinase inhibitor profiling, GSK panel

Targets (9):
- AURKA (aurora kinase A): 2.38% of control activity at 1uM
- AURKC (aurora kinase C): -4.02% of control activity at 1uM
- CSF1R (colony stimulating factor 1 receptor): 7.94% of control activity at 0.1uM; 3.85% of control activity at 1uM
- KIT (KIT proto-oncogene, receptor tyrosine kinase): 11.53% of control activity at 0.1uM; 4.08% of control activity at 1uM
- MET (MET proto-oncogene, receptor tyrosine kinase): 14.99% of control activity at 1uM
- MUSK (muscle associated receptor tyrosine kinase): 10.07% of control activity at 1uM
- NTRK3 (neurotrophic receptor tyrosine kinase 3): 11.4% of control activity at 1uM
- PDGFRA (platelet derived growth factor receptor alpha): 13.43% of control activity at 1uM; 2.45% of control activity at 1uM; 8.84% of control activity at 1uM
- STK10 (serine/threonine kinase 10): 9.16% of control activity at 0.1uM; 13.52% of control activity at 1uM
